ACCMESO1
Homo sapiens, Harmonizome dataset CCLE Cell Line Gene Expression Profiles

A immortal human cell line cell that has the characteristics: Human malignant pleural mesothelioma cell line. (Cell Line Ontology, CLO_0050082)

Set type: cell line
Association: gene-cell line associations by differential expression of gene across cell lines
Measurement: gene expression by microarray

High expression (506):
ZNF479, ZNF300P1, AKIP1, NUDT2, ZNF502, TAF9, TAF7, ITGB3BP, MED7, PRELID1, RBIS, MRPL18, TTC1, NFYB, HMMR, NUDCD2, IHO1, TMEM14B, ANKRD37, MED31, ZNF677, MC4R, ZNF283, ZNF583, STGC3,
CKS2, TMEM14C, CENPQ, BOD1, GIN1, STAM2, RARS1, TTC33, TXNDC9, PARPBP, ATG10, ZBED11, IFT25, CISD1, ZNF560, NDUFS4, FKSG29, POLR2K, HSF2BP, ZNF891, HACD1, KGD4, LOC151760, ZFP57, MOSPD1,
ZNF542P, SH3GLB1, COX7A2L, ART4, RPP40, ZBED8, ATG12, RNF14, KATNBL1, TSPAN17, CHM, ZNF582, PSMA4, PTTG3P, DAAM1, CETN3, LRRIQ3, TXNRD2, VPS29, LOC339803, ATP6V1G3, ZNF781, UBA3, AKR1E2, KLHDC8B,
TRAPPC13, ZNF501, VTA1, ERCC8, MAGI2-AS3, TOMM5, STX8, EIF4E2, GEMIN6, MARCHF3, ZNF829, UQCRQ, NPHP1, PRXL2C, SEC22C, ATG5, LOC100505942, THAP1, LSM5, RWDD1, TEX29, TIPRL, HINT1, NDUFB6, CNOT9,
PPP2R2C, MICA, COMMD10, BNIP1, COPS9, MRPL22, NOP16, XRCC4, ZNF879, HAT1, TEFM, MITD1, MOCS2, CEP57L1, PFDN4, SMIM10, DPH3, PTTG1, MRPS18C, FBXL13, KCMF1, SPDL1, NDUFA6, BBS5, CDK20,
NXPH2, ZNF442, TPRKB, UXT, PHAX, NDUFB3, STEEP1, LOC100506713, CDK7, ATG14, ATP5F1C, RPL39L, ZNF593, TMEM167A, LYRM2, CMC4, ZNF665, COXFA4, STAG3L4, SLC18A3, ZNF569, ZFP30, ELOC, ZNF568, BEND6,
TIMM8A, MTFR1L, SSNA1, SNX3, DEPDC1, SPC25, NAA20, PCDHGB5, MRPL50, FERRY3, ZNF876P, SMIM26, LOC643201, HMGN4, LRRC40, POLK, PKIG, METTL21A, NRAS, LOC100507054, ZNF404, XTBD1, OIP5, ZNF350, LINC00525,
MED8, RARS2, ZCCHC9, CENPL, LOC100505715, ZNF415, PSMG3, A1BG, KLHL7, ITLN1, PSORS1C1, COPS2, MEIOB, ANXA2P3, ISCA1, C2orf76, METTL6, MRPS23, DNAJB4, APTX, LSM10, RWDD3, IFTAP, MIER1, ZFP42,
GINS1, PDZD11, CDKN3, TRIML2, ZNF540, IL12B, CFAP418, HYAL6P, MTFR1, BST1, HTR1D, ZFP28, GLRX2, CENPK, GFM2, HTRA3, LOC730098, NME7, RPS14, UTP15, TMEM256, DCUN1D4, C1QB, MRPL47, POC1A,
VCF2, SF3B6, CALM2, LAMTOR5, GTF2H1, MED21, DNAJC15, HEMK1, MAGOH, C1orf53, MMADHC, TMEM126A, HAUS2, DSN1, ALG14, RTCA, PHF7, CEP20, TNIP2, DYNLL1, CLIC1, NSMCE2, TTK, ZMYM1, AQP11,
GDE1, UQCR11, MRTO4, PSMA2, SUV39H2, ZNF597, MRPS15, CYB5R4, LOC441666, MRPL13, ZCCHC10, LYSMD3, ZNF271P, TRIQK, AOPEP, TMEM120A, AKAP14, ATP6V1C1, CCNB1, MRPS28, NOP10, XCR1, ZNF32, IL9, MED10,
RPA3, MRPL41, CEP70, ZNF132, RBM3, MRPS17, MSANTD3, HDAC3, PSMG4, LSM3, DAW1, ARMC1, CGRRF1, UBE2V2, CCNQ, ZNF35, ZNF788P, SNX25, NIPSNAP3A, COX7A2, CTXN3, ELOVL2, COPS4, ORC3, FAM204A,
CCNYL1, METTL5, FARS2, LOC100506557, COMMD2, LARP7, THOC7, TMEM45A, PAK1IP1, SHOC1, C8orf58, COMMD8, CHCHD2, COPS5, MORN2, DUSP19, AKR1D1, TNFSF9, CENPW, BOLA3, MANBAL, PTCD2, IER3IP1, UBLCP1, ZNF649,
CARD19, TIMM17A, RESF1, C11orf40, CTNNAL1, SVBP, FGGY, DPM1, HIKESHI, PSMA7, RHEB, UTS2, NUDCD1, PSMD14, DCAF13, SNX4, FAABTP, KATNAL1, EIF5A2, MRGBP, DBI, TMEM267, CENPN, CDPF1, C5orf24,
COMMD5, STXBP6, ZNF674, SGMS1, ZNF268, AP1M2, EPB41L3, SMIM12, RPL35A, RABEPK, NECAB1, NDUFA1, RAD1, UBE2D2, USP6, EIF2B3, PTTG2, ZNF140, TAF13, ITGB1BP1, CYB5R5, DNAJC8, FPGT, TSR3, SNRPE,
LVRN, CBX3P2, PMCH, RANBP17, UBE2B, SAR1B, DCTN6, SLC12A8, SRP14, C15orf40, MEIOC, ZNF547, CRYZ, CHLSN, LAMTOR4, DPY19L2P3, ZNF45, ZNF793, ZNF765, REEP3, BAD, DTYMK, ZNF329, SEMA3E, H4C13,
LOC100505555, NCOA7, C8orf76, PPIL3, EEF1E1, GALNT13, NDUFAF5, COQ3, TRIM23, COX7B, NME6, CALHM4, ZNF354A, TIPIN, GTPBP10, TYW5, PSMD9, VBP1, TRNAU1AP, TSLIG1, STRA13, RAD18, EBNA1BP2, SLCO1B3, SRA1,
MRPL54, RSAD2, RLIG1, MRPL42, FGD5-AS1, LOC100506922, CCN5, SUB1, ANAPC10, CENPI, MAT2B, ASNSD1, RFK, TOMM6, HSCB, B4GALT2, DPYSL3, PMM1, TP53RK, ZNF493, HCCS, PMAIP1, CFAP52, ADAM18, EXO5,
COA7, MRPL23, CENPH, USP12, ZNF418, TRAK2, ZNF208, KRABD1, UQCC5, TMEM42, HIGD1A, CDK1, SEC61G, PCID2, ELOVL6, RSPO2, FGF1, RNF7, SRFBP1, MYBL1, TRAPPC2, ZWILCH, PBK, GTF2A2, TMEM234,
MRPS21, C4orf33, LOC100268168, C1orf52, EEF1AKMT2, ANO4, GNAI3, FBXL5, PFDN1, ZNF461, SMIM20, LSM1, RAD17, VPS37A, NFU1, SARNP, KLHL4, MRPL1, MYNN, NDUFA2, SLC25A46, TRDMT1, HNRNPA3P1, FRS2, TRAPPC3,
NHP2, GCFC2, ZNF684, GNPDA1, ZNF655, ZNF114

Low expression (412):
UBE2T, SPOP, CHD4, IFNA6, NANOS3, GPATCH8, MIA3, ZNF865, SEZ6, EFCAB5, HPSE2, SON, OR2B6, EPRS1, TPSD1, KRT79, KCNJ6, ATG2A, FSCB, MEGF8, SAMD4B, WDR26, PSD2, TMEM190, HNRNPU,
TMEM132C, PAX5, LOC100507221, CCDC97, DHX8, HOOK2, TERF2, IGF2-AS, GANAB, HCFC1, NUP133, VWA7, S1PR2, SRD5A2, VN1R5, BRD4, TTC13, KCNQ1OT1, UPK3A, THRAP3, GPR156, PCDHB9, ADRA1D, CYP2A13, RHOV,
RHPN1, PRSS1, ZC3H4, SAXO4, BPTF, YLPM1, PRRC2B, SF1, RAB3GAP2, SF3B2, IARS2, LOC284600, HR, PRMT8, PRMT6, ANKRD17, PYCR2, MAP3K5, SRRM2, MAN2B1, BCAN, COG2, SYVN1, SARS2, KRT83,
PDPK1, BICRA, KANSL1, MYOD1, SHC3, ZNF672, SLC10A2, CHERP, LEMD3, BCKDHA, DPYSL5, DLX3, CELA2A, PRRC2C, CRTC1, IGKV1D-8, CIC, SETDB1, DDB1, TMEM131, ANKMY1, LIPE, KSR1, ARVCF, LINC01550,
TBX4, RCOR2, RASL10B, FAM110D, PLEKHG5, PNPLA2, ERN2, SLC13A5, NAPSA, DPY19L3, HTR3C, NUMA1, ALOX12, GLG1, GNLY, CREBBP, KCNH8, PP14571, LILRB3, TNRC6C, PTPRU, MAU2, LOC100507006, SDE2, HLCS,
RPRD2, MMP25, SUSD6, UGGT1, NPAS1, TRPM5, EXOC8, SEL1L, ARL10, PMEL, PTGER2, SNRNP200, SLIRP-OT1, KIF13B, SCAF4, CLTC, ELAVL3, SPACA4, CNIH2, CDK5RAP3, EEF2, SPATA13, RAPGEF3, BIRC6, MYCBP2,
LOC100507477, SPPL3, GOLGA7B, ATP13A1, SF3B3, TRIM11, NME8, MED12, SAFB2, GPI, ADCK1, AMBP, LTB, TYROBP, SCUBE3, C11orf86, IRF4, MEF2D, IGF1, ARID4B, IL17C, FUT7, GRM4, CACTIN, OTOR,
TRAV12-2, TMEM94, GIGYF1, SLC29A3, KDM2A, ZSWIM5, PUM1, NAPSB, ORM1, DPPA4, FSHB, ARAP1, HSPB7, GMFG, PRR12, NTSR2, ZNF425, VANGL2, BICDL1, C2CD2L, PHACTR1, DGCR2, BEST1, RPS20, FOXP4,
DLST, TECTA, DCHS1, ZNF574, CAT, LGI4, NMB, OLAH, ULBP3, IFT46, SH3BP5L, SEC16A, SPRR2A, SLCO6A1, CEMP1, GGT7, LOC440028, EHMT1, CCDC8, SLC48A1, SLC2A2, TRIM67, OSBPL7, ZC2HC1B, RASGRP4,
PROSER3, LIFR-AS1, TAAR8, FLJ32790, MTR, DDX24, RHO, ZNF683, AREL1, TMEM182, OR2J3, SEMA6C, FNDC8, CLEC14A, LMO3, RGN, TNRC18, SAP130, PFKL, ALDH16A1, PPP1R10, SLC67A2, ADPRH, GRIK5, INSM2,
ERP29, MUC2, HEXA, HYOU1, SHISA3, OS9, ARHGEF1, ATP2A2, TPPP2, IBA57, NLRP3, PBXIP1, NXPH4, SLC6A13, PRPH, TMEM63A, DAGLA, GBA3, LDB1, CD3D, BTBD7, CNNM4, INTS5, AHCTF1, PDIA3,
FGF11, ALDH6A1, CLTRN, OR12D2, LOC284648, TRAPPC9, ZNF282, TARBP1, TRAV22, ASXL2, SCNN1G, RASL11B, C15orf62, PRDM7, CRYGB, LOC100505650, UBASH3A, NEIL1, OSBP2, CLASP1, LTA4H, FCRL3, GGN, CCDC40, ZNF862,
SPAM1, GPR85, PMCHL2, KANK1, TTBK1, TP53, AP2A1, TUBA3C, DAPK2, BMP3, PGAM2, FZD6, SRC, ZFTA, REEP2, SF3B1, CC2D1A, CLSTN3, FBXW7, CCDC3, GRM7, CDKL1, KHDRBS1, CIRBP, TNRC6B,
TJP3, CFAP410, KLK9, TP53TG5, CHD8, FAM24B, SETD1B, MAGEA10, CNOT1, GPR83, DIP2A, ASH1L, FBXO28, LGSN, ZNF800, SVOP, RBM4, TNFRSF25, SAFB, LRBA, LRRC32, LINC00326, GCN1, HECTD1, TRBV10-2,
TUBA8, TTC17, NDOR1, DNM1, PHGR1, PTPN23, NBAS, SNRNP70, RPS6KL1, NRDE2, ATG2B, SP2, SLC9A1, TAS2R13, ZNF609, CARMIL2, C2orf72, GTPBP1, TNK1, TMEM161A, MMP15, RGS8, ZNF646, BAZ2A, HNRNPUL1,
FLRT1, NR1D1, PARP1, PIK3R4, MREG, KLHL26, IRF2BP2, DYNC1H1, NUP214, GUCA2A, SPDEF, PPIEL, NF2, LINC02880, INHBB, PTCRA, WIZ, RBBP8NL, MUCL3, SLC5A2, IGFN1, PRKDC, PI16, BCO2, AARS1,
UBE4A, EIF4G1, FRMPD4, PRSS30P, GK, ARMC7, PAK3, LOC100507513, PRKCB, C2CD4A, ITPK1-AS1, NR0B1
